glutathionylation
Homo sapiens, Harmonizome dataset GeneRIF Biological Term Annotations

Set type: biological term
Association: gene-biological term associations from literature-supported statements describing functions of genes
Measurement: association by literature curation

Genes (18):
- GLO1 (glyoxalase I)
- PPIA (peptidylprolyl isomerase A)
- UCP2 (uncoupling protein 2)
- PAX8 (paired box 8)
- CHUK (component of inhibitor of nuclear factor kappa B kinase complex)
- ATP1B1 (ATPase Na+/K+ transporting subunit beta 1)
- TXN (thioredoxin)
- IDH3B (isocitrate dehydrogenase (NAD(+)) 3 non-catalytic subunit beta)
- PPP2CA (protein phosphatase 2 catalytic subunit alpha)
- HMOX1 (heme oxygenase 1)
- ITPR1 (inositol 1,4,5-trisphosphate receptor type 1)
- DPP3 (dipeptidyl peptidase 3)
- SOD1 (superoxide dismutase 1)
- ICAM1 (intercellular adhesion molecule 1)
- GSTO1 (glutathione S-transferase omega 1)
- RELA (RELA proto-oncogene, NF-kB subunit)
- NOS3 (nitric oxide synthase 3)
- PRDX1 (peroxiredoxin 1)
